Organism: Mus musculus
Source: MSigDB 2026.2.Mm, GO biological process

Members (79):
- Abca4 (ATP-binding cassette, sub-family A member 4)
- Adh4 (alcohol dehydrogenase 4 (class II), pi polypeptide)
- Adh5 (alcohol dehydrogenase 5 (class III), chi polypeptide)
- Agxt (alanine-glyoxylate aminotransferase)
- Agxt2 (alanine-glyoxylate aminotransferase 2)
- Akr1a1 (aldo-keto reductase family 1, member A1)
- Akr1b10 (aldo-keto reductase family 1, member B10)
- Akr1b8 (aldo-keto reductase family 1, member B8)
- Aldh1a1 (aldehyde dehydrogenase family 1, subfamily A1)
- Aldh1a2 (aldehyde dehydrogenase family 1, subfamily A2)
- Aldh1a3 (aldehyde dehydrogenase family 1, subfamily A3)
- Aldh1a7 (aldehyde dehydrogenase family 1, subfamily A7)
- Aldh1b1 (aldehyde dehydrogenase 1 family, member B1)
- Aldh2 (aldehyde dehydrogenase 2, mitochondrial)
- Aldh3a1 (aldehyde dehydrogenase family 3, subfamily A1)
- Aldh3a2 (aldehyde dehydrogenase family 3, subfamily A2)
- Aldh3b1 (aldehyde dehydrogenase 3 family, member B1)
- Aldh3b2 (aldehyde dehydrogenase 3 family, member B2)
- Aldh3b3 (aldehyde dehydrogenase 3 family, member B3)
- Aldh8a1 (aldehyde dehydrogenase 8 family, member A1)
- Aldh9a1 (aldehyde dehydrogenase 9, subfamily A1)
- Aldoa (aldolase A, fructose-bisphosphate)
- Alpl (alkaline phosphatase, liver/bone/kidney)
- Bco1 (beta-carotene oxygenase 1)
- Bco2 (beta-carotene oxygenase 2)
- Bmp2 (bone morphogenetic protein 2)
- Bmp5 (bone morphogenetic protein 5)
- Bmp6 (bone morphogenetic protein 6)
- Cacna1h (calcium channel, voltage-dependent, T type, alpha 1H subunit)
- Clcn2 (chloride channel, voltage-sensitive 2)
- Cyp11b1 (cytochrome P450, family 11, subfamily b, polypeptide 1)
- Cyp11b2 (cytochrome P450, family 11, subfamily b, polypeptide 2)
- Cyp1b1 (cytochrome P450, family 1, subfamily b, polypeptide 1)
- Dab2 (disabled 2, mitogen-responsive phosphoprotein)
- Dhrs4 (dehydrogenase/reductase 4)
- Dkk3 (dickkopf WNT signaling pathway inhibitor 3)
- Ednrb (endothelin receptor type B)
- Eno1 (enolase 1, alpha non-neuron)
- Esd (esterase D/formylglutathione hydrolase)
- Fabp1 (fatty acid binding protein 1, liver)
- Gapdh (glyceraldehyde-3-phosphate dehydrogenase)
- Gatd1 (glutamine amidotransferase like class 1 domain containing 1)
- Glo1 (glyoxalase 1)
- Gpd1 (glycerol-3-phosphate dehydrogenase 1 (soluble))
- Grhpr (glyoxylate reductase/hydroxypyruvate reductase)
- Hagh (hydroxyacyl glutathione hydrolase)
- Haghl (hydroxyacylglutathione hydrolase-like)
- Hoga1 (4-hydroxy-2-oxoglutarate aldolase 1)
- Kcnma1 (potassium large conductance calcium-activated channel, subfamily M, alpha member 1)
- Kdm3a (lysine (K)-specific demethylase 3A)
- Mdh1 (malate dehydrogenase 1, NAD (soluble))
- Mdh2 (malate dehydrogenase 2, NAD (mitochondrial))
- Mgat4a (mannoside acetylglucosaminyltransferase 4, isoenzyme A)
- Park7 (Parkinson disease (autosomal recessive, early onset) 7)
- Pck1 (phosphoenolpyruvate carboxykinase 1, cytosolic)
- Pcx (pyruvate carboxylase)
- Pdxk (pyridoxal (pyridoxine, vitamin B6) kinase)
- Pdxp (pyridoxal (pyridoxine, vitamin B6) phosphatase)
- Pgam1 (phosphoglycerate mutase 1)
- Pgk1 (phosphoglycerate kinase 1)
- Pnkd (paroxysmal nonkinesiogenic dyskinesia)
- Pnpo (pyridoxine 5'-phosphate oxidase)
- Rbp4 (retinol binding protein 4, plasma)
- Rdh10 (retinol dehydrogenase 10 (all-trans))
- Rdh11 (retinol dehydrogenase 11)
- Rdh13 (retinol dehydrogenase 13 (all-trans and 9-cis))
- Rest (RE1-silencing transcription factor)
- Rpe (ribulose-5-phosphate-3-epimerase)
- Rpe65 (retinal pigment epithelium 65)
- Rpia (ribose 5-phosphate isomerase A)
- Scnn1b (sodium channel, nonvoltage-gated 1 beta)
- Sdr16c5 (short chain dehydrogenase/reductase family 16C, member 5)
- Shpk (sedoheptulokinase)
- Slc25a10 (solute carrier family 25 (mitochondrial carrier, dicarboxylate transporter), member 10)
- Taldo1 (transaldolase 1)
- Tkt (transketolase)
- Tktl2 (transketolase-like 2)
- Tpi1 (triosephosphate isomerase 1)
- Wnt4 (WNT family member 4)

Gene set: GOBP_ALDEHYDE_METABOLIC_PROCESS
aldehyde metabolic process
Exact source: GO:0006081
